Transcription factor: ZNF729 (zinc finger protein 729)
Species: Homo sapiens
Database: ChEA3 tissue library, innate immunity
Content: genes co-expressed with the factor in samples of this tissue

Co-expressed genes (300):
AC006130.4, ZNF705EP, RAD21, VIRMA, CAND1, RPS24P17, SMC2, GTF2I, CDY2A, C12orf75, SMC6, AC098592.7, CYB5B, BAZ1B, ZHX1, VN1R42P, NCAPG2, XPO1, SUPT16H, SNRPFP4, RP11-19N8.6, THNSL1, MTREX, ONECUT2, KPNB1,
AP1G1, ERLEC1P1, PBK, TOP2A, CASP8AP2, NUP205, CTCF, RPL39P6, DNM1L, USP1, DLGAP5, UPF2, RP11-603J24.9, CTD-2561J22.2, RP11-90P16.1, SLC9C2, CCDC68, TCF4, GAS2, ASPM, CIT, OR4C2P, PRAC2, SUDS3, POLR2B,
HNRNPA1, MBTPS1, CENPF, S100A7P3, JCHAIN, INCENP, TOPBP1, TMPO, ARHGAP42, DUSP5P1, TIGD4, NUP160, MTND1P16, STRBP, SPDL1, PARP1, HNRNPDLP4, PRYP4, ELOVL6, ZBED1P1, MTNAP1, ATAD2, MLEC, MTPN, CSNK2A1,
HNRNPU, IGHVIII-20-2, CDY6P, CKAP5, SIGLEC28P, TIMELESS, SIGLEC29P, KIF14, CUL4B, HOXB4, DROSHA, ANP32E, HSP90AB1, OR5AN1, KIF11, GLRB, MGAT3, SF3B3, TASOR, CDC27, IREB2, RFC1, RP11-157J24.1, XRCC5, SSRP1,
RP11-157L3.3, AP003385.2, RP11-294C11.3, DCLRE1A, CD2AP, DHX9, CTD-2117L12.3, CAPRIN1, PRKDC, SRSF1, SENP1, SMARCC1, NUF2, TARS1, NKAIN2, PRC1, UBA2, SEPTIN14P2, DCAF7, RP1-164L12.1, GINS1, TRUB1, RP11-1396O13.15, NNT, AC009237.11,
CIP2A, USP9YP32, USP9YP7, TUBB, MFAP3L, DIPK1C, DCAF12, CCP110, RRM1, NCAPG, SHCBP1, RP11-326C3.4, SET, KIF2C, PTMA, GPATCH11, MYO6, WDR64, MNX1, DCK, TUBA1B, C5orf34, RP11-325P15.1, AGGF1P1, BIVM-ERCC5,
TRAJ19, ADNP, LIMA1, STMN1, GS1-124K5.8, CDCA2, TMED8, SMARCAD1, TPR, TRDJ3, ZNF146, CEP55, L3MBTL3, RPRD2, CSE1L, SMARCA5, NKD2, SHISA7, TRDC, MEMO1P4, HEATR1, LCT, APPL1, WDR41, ECT2,
TICRR, HSP90B1, TRDJ4, KIF15, NEDD1, TDRD1, LDHB, NUP153, EPRS1, USP13, PNRC2P1, STAU2, DAZL, ANKIB1, CENPE, SIX4, NUSAP1, AHCTF1, KHSRPP1, TTK, NUP133, RPL6, NSD2, EEF1A1, LRBA,
ATXN7L3B, GSTCD, NPEPPS, PDS5A, RP4-657E11.10, C4BPAP2, RP11-411B10.8, EIF4B, ANO4, CYP2C8, SEL1L3, HAUS6, SMC4, MDC1, RP11-256K9.1, FRYL, CCT2, NUP155, LBR, PPM1E, KNL1, RAB3GAP2, ODF2, RAD54B, GOLGA8UP,
PRR11, DAAM1, KPNA2, TNPO1, RP11-167P22.5, SKIC3, HMMR, CLTC, ARHGAP11A, KIF20B, ANKRD17, ICE1, RUMY3, RP11-551L14.8, RPL7L1, OXCT1, XRN2, ANLN, HNRNPA3P2, ZNF175, IFITM5, MTND4LP13, CBX3, NAE1, EIF4G2,
CFAP97, TRIM26BP, NUCKS1, RMI1, ZMYM4, SSX2IP, TCL1B, BUB1, NFYA, GLT1D1, CHD8, RP11-173M1.5, PTGES3, ANP32A, ARHGAP19, WDHD1, PANK1, CPNE3, CBX2, USP7, KLHL13, ACLY, NCAPD2, RANBP6, SLC10A5,
ZFP1, ZFP91, TPX2, GXYLT1P5, TRAJ53, RPS3AP23, AMBN, SGO2, STIL, RPL12P10, SMC1A, IPO5, VN1R83P, ZSCAN29, RP11-38J22.2, KCNK10, UTP20, SRPK2, HNRNPD, LRRCC1, GMPS, FAM220CP, ZBTB33, BCLAF1, TAF13P2
